Gene set: PMC7235403 F6
Species: Homo sapiens
Database: Enrichr library PFOCR Pathways 2023
Study: PMC7235403
Set type: genes read from a pathway figure of a published paper
Resource: https://pfocr.wikipathways.org/

Genes (32):
AASS ABCD1 ACADS ACAT2 ACAT3 ACOX3 ALDH6A1 ALDH7A1 ALDOA AOC2 COX11 COX8A ENO1 ENO1B FAH GLUL HK2 IDH3B MDH2 NDUFA3 NDUFA6 OAT OGDH PKM PPARGC1B
SAT1 SDHA SDHD UQCRC1 UQCRFS1 UQCRH UQCRHL
